Set: GOBP_REGULATION_OF_MYD88_DEPENDENT_TOLL_LIKE_RECEPTOR_SIGNALING_PATHWAY
Species: Homo sapiens
Database: MSigDB 2026.2.Hs, GO biological process
Description: regulation of MyD88-dependent toll-like receptor signaling pathway
Exact source: GO:0034124

Members (9):
- SMURF2 (SMAD specific E3 ubiquitin protein ligase 2)
- CD300LF (CD300 molecule like family member f)
- CD300A (CD300a molecule)
- SMAD6 (SMAD family member 6)
- CCDC134 (coiled-coil domain containing 134)
- IRF1 (interferon regulatory factor 1)
- IRF7 (interferon regulatory factor 7)
- TGFB1 (transforming growth factor beta 1)
- SMURF1 (SMAD specific E3 ubiquitin protein ligase 1)
